# ebselen

Organism: Homo sapiens
Source: Harmonizome dataset CTD Gene-Chemical Interactions
Set type: chemical
Association: gene-chemical associations by manual literature curation
Measurement: association by literature curation

A benzoselenazole that is 1,2-benzoselenazol-3-one carrying an additional phenyl substituent at position 2. Acts as a mimic of glutathione peroxidase. (Chemical Entities of Biological Interest Ontology, CHEBI_77543)

Genes (30):
- FOS (Fos proto-oncogene, AP-1 transcription factor subunit)
- SLC11A2 (solute carrier family 11 member 2)
- GSTA3 (glutathione S-transferase alpha 3)
- CXCL8 (C-X-C motif chemokine ligand 8)
- HMOX1 (heme oxygenase 1)
- EPHX2 (epoxide hydrolase 2)
- GSTA1 (glutathione S-transferase alpha 1)
- MAPK1 (mitogen-activated protein kinase 1)
- ACTA2 (actin alpha 2, smooth muscle)
- MAPK3 (mitogen-activated protein kinase 3)
- GJA1 (gap junction protein alpha 1)
- SOD1 (superoxide dismutase 1)
- PHOSPHO1 (phosphoethanolamine/phosphocholine phosphatase 1)
- ALOX5 (arachidonate 5-lipoxygenase)
- NGF (nerve growth factor)
- IFNG (interferon gamma)
- SOD2 (superoxide dismutase 2)
- ALAD (aminolevulinate dehydratase)
- HIF1A (hypoxia inducible factor 1 subunit alpha)
- GSTM2 (glutathione S-transferase mu 2)
- NOS2 (nitric oxide synthase 2)
- ADAM9 (ADAM metallopeptidase domain 9)
- NQO1 (NAD(P)H quinone dehydrogenase 1)
- GSTP1 (glutathione S-transferase pi 1)
- CASP3 (caspase 3)
- XPA (XPA, DNA damage recognition and repair factor)
- GSTM1 (glutathione S-transferase mu 1)
- CASP9 (caspase 9)
- TGFB1 (transforming growth factor beta 1)
- RELA (RELA proto-oncogene, NF-kB subunit)

Link: http://ctdbase.org/detail.go?type=chem&acc=C042986
